Organism: Gallus gallus
Source: Gene Ontology annotations
Aspect: cellular component
Evidence codes: IEA electronic annotation

Genes annotated directly (2):
- EIF1AX (eukaryotic translation initiation factor 1AX): part of, IEA
- EIF1 (eukaryotic translation initiation factor 1): part of, IEA

GO term: multi-eIF complex
A multifactor complex composed of multiple translation initiation factors and the initiatior tRNAiMet, which is ready to bind to the small (40S) ribosome to form the 43S preinitiation complex. In S. cerevisiae, this complex is composed of eIF1, eIF2, eIF3, and eIF5.
Identifier: GO:0043614
Synonyms: multifactor translation initiation factor (eIF) complex
Parent terms: is a ribonucleoprotein complex; part of cytoplasm
